Olfactory receptors, family 10 (OR10)
Homo sapiens, HGNC gene groups

Identifier: HGNC group 157
Parent terms: subgroup of Olfactory receptors (OR)

Members (66):
OR10A2 OR10A3 OR10A4 OR10A5 OR10A6 OR10A7 OR10AA1P OR10AB1P OR10AC1 OR10AD1 OR10AE1P OR10AE3P OR10AF1P OR10AG1 OR10AH1P OR10AK1P OR10B1P OR10C1 OR10D1P OR10D3 OR10D4P OR10D5P OR10G1P OR10G2 OR10G3
OR10G4 OR10G5P OR10G6 OR10G7 OR10G8 OR10G9 OR10H1 OR10H2 OR10H3 OR10H4 OR10H5 OR10J1 OR10J2P OR10J3 OR10J4 OR10J5 OR10J6P OR10J7P OR10J8P OR10J9P OR10K1 OR10K2 OR10N1P OR10P1 OR10Q1
OR10Q2P OR10R1P OR10R2 OR10R3P OR10S1 OR10T1P OR10T2 OR10U1P OR10V1 OR10V2P OR10V3P OR10V7P OR10W1 OR10X1 OR10Y1P OR10Z1
